Organism: Mus musculus
Source: miEAA, miRTarBase mature

microRNAs (2):
- mmu-miR-362-5p
- mmu-miR-181a-5p

microRNA set: Dctn4
